Organism: Homo sapiens
Source: ChEA3 tissue library, osteoblast
Content: genes co-expressed with the factor in samples of this tissue

Co-expressed genes (300):
NOB1, MRPL4, CLPP, UBA52, GTF2F1, TIMM13, CCDC124, SART1, SLC25A6, TMEM11, OAZ1, MRPL10, KXD1, RPL28, SHARPIN, GSTP1, ORAI1, C19orf25, ELOF1, PRPF31, TRMT112, YBX1, UBE2M, ST3GAL4, ZNF576,
POLR2E, RFXANK, SSNA1, SSU72, CCDC137, UBE2J2, GFER, CDC34, RPL18, MRPS26, FAM174C, MRPL43, RPL18A, RPS9, NDUFS7, TRAF2, TIMM50, PSMD8, CCDC12, RBM38, ADRM1, TMEM203, DMAC2, NSUN5, NUDC,
RPL27, STUB1, RBM4, PFDN2, TARBP2, TRAPPC1, EEF1D, BUD23, MRPS34, PRELID1, DOHH, GPX1, MLST8, TMEM53, RPL8, CHMP4B, LAMTOR1, THAP3, MED18, ZNF787, GPATCH3, RPL23A, RPLP2, FLAD1, RCC1,
ZNF511, POP7, JOSD2, PYM1, CARD19, SPINDOC, RPS28, ESS2, DPM2, OTUB1, MRPS12, COPE, EIF3G, GPN2, ATP5F1D, ATP6V1F, RANBP3, TMEM222, PEX14, NME4, ANKRD54, MVB12A, ALG3, UBE2I, PAF1,
NCBP2AS2, ATP5MC2, PRDX2, AAMP, UBALD2, POLR2L, CISD3, NDUFAF3, PSMA7, ZDHHC12, NME2, FAU, RNASEK, TRMT61A, TMUB1, IDH3G, KCTD17, PHB1, RPL36, NUBP2, TXN2, ZNF524, UBTD1, ECE2, PSMD4,
ATP6V0B, MOB2, RPL27A, GNB1L, GPANK1, MPG, RRP1, TTC9C, TSR3, DDX23, SURF6, MRM1, LENG1, NHP2, NABP2, RPS15, SLX9, TRIR, SNRPD3, NOP53, CTB-50L17.10, BABAM1, PSMC5, RPS8, C19orf53,
THAP7, MIF, ERCC1, SUPT4H1, ABT1, CFAP20, EXOSC5, RPL13A, POU2F2, RPL19, AIP, JAGN1, FAM32A, UBXN1, ABCF1, CUTA, RPL35, EDF1, NDUFB10, OST4, TCOF1, CPTP, RPUSD1, BAX, SUGP1,
UCK1, MIEN1, C19orf48P, GET3, SNU13, HSPBP1, NFKBIE, TWNK, PARK7, DDX27, RGS19, SLC39A3, C1orf35, SCO2, NELFA, ELP5, MRPL2, SGTA, ZNF581, RPLP1, WDR83OS, RPS11, UQCC4, TXNL4B, DFFA,
SERF2, TLE5, POLR2J4, NAA10, HYAL2, C19orf47, PYCR2, MTG2, BANF1, TMED1, RRS1, ELP6, RPS5, CNPY3, RPIA, MRPS24, LYAR, RPS25, ZMYND19, TIMM17B, MRPL41, RPL14, ALYREF, MZT2B, RNF25,
ZNF768, FIS1, RPP25L, MRPL12, SNW1, NOP16, NTMT1, IMP4, RRAD, PPP4C, DAP3, FRAT2, POLR2F, RBM42, AURKAIP1, EMC6, SELENOM, ITPA, ARL2, ADISSP, PSMC4, MANF, PHB2, NT5C, FAAP20,
C1QBP, ETFB, CIAO3, WDR83, EXOSC4, TUFM, MACROD1, SLC25A11, SLC68A1, MRPS18A, RPL38, COMMD5, PDLIM4, BRMS1, RSL1D1, RPS2P5, TSFM, CYC1, BORCS8-MEF2B, AGPAT2, BID, APRT, RANBP1, RRP7A, MRPL9,
PTRH1, NDUFA11, SRSF9, FBXL18, MRPS2, PRR19, SDHAF4, GEMIN7, DNPH1, PRR13, MYG1, BEX3, DDX19A, RPL24, TSSC4, PSMB2, SRP14, ISY1, BOD1, NOL12, CUEDC2, SDHAF1, TOMM40, COX4I1, SAP30BP

Transcription factor: REXO4 (RNA exonuclease 4)
